# NONMMUG035333

Organism: Mus musculus
Source: miEAA, NPInter mature

microRNAs (8):
- mmu-miR-24-3p
- mmu-miR-342-3p
- mmu-miR-5124b
- mmu-miR-6361
- mmu-miR-6369
- mmu-miR-6410
- mmu-miR-6413
- mmu-miR-882
